# B cell, Gut

Organism: Mus musculus
Source: CellMarker 2.0
Tissue: Gut
Condition: normal

Marker genes (1):
- Cd19 (CD19 antigen): experiment (PMID 34634036)

Cell Ontology: CL:0000236
Papers: Using citation tracking for systematic literature searching - study protocol for a scoping review of methodological studies and a Delphi study. PLoS biology 2021 (PMID 34634036)
